Organism: Mus musculus
Source: Gene Ontology annotations
Aspect: molecular function
Evidence codes: ISO sequence orthology

Genes annotated directly (1):
- Dld (dihydrolipoamide dehydrogenase): enables, ISO

GO term: lipoamide binding
Binding to lipoamide, the functional form of lipoic acid in which the carboxyl group is attached to protein by an amide linkage to a lysine amino group.
Identifier: GO:0043544
Parent terms: is a sulfur compound binding
